transactivated
Homo sapiens, Harmonizome dataset GeneRIF Biological Term Annotations

Set type: biological term
Association: gene-biological term associations from literature-supported statements describing functions of genes
Measurement: association by literature curation

Genes (54):
SP1, HRK, LEP, MIR26A1, NOTCH2, WEE1, EGFR, LITAF, XBP1, MITF, NR1H2, PTGS2, SP3, STAU1, PTN, TNC, FUT7, BCL2L11, SLC9A3, EWSR1, LPAR5, NR1H3, STAT4, NR3C1, DHRS3,
CD79A, SOX9, EGF, S100A2, GBP1, SLCO1B3, EZH2, YY1, MIR17HG, TP53, PF4, MIR205, KLF5, CD79B, RUNX1, PATZ1, CALD1, NOTCH1, STAT3, RBPJ, DCAF1, TP63, ATF1, VCAN, ALOX5AP,
SPHK1, PLAGL2, ERVW-1, ATF4
